# Poroma

Organism: Homo sapiens
Source: DisGeNET, all sources
Class: Neoplastic Process

Score 0.1 to 0.3 (1):
WNT10A

Score below 0.1, mostly text-mined (8):
TP53, EGFR, HRAS, PCNA, YAP1, WWTR1, MAML2, NUTM1

UMLS: C2717981
